Gene set: Adult Giant Cell Glioblastoma
Species: Homo sapiens
Database: Harmonizome dataset DisGeNET Gene-Disease Associations
Link: https://www.disgenet.org/browser/0/1/0/C1541316
Set type: disease
Association: gene-disease associations curated from genetic association studies
Measurement: genetic association by data aggregation from genome-wide association and other genetic association studies

Genes (12):
- AURKB (aurora kinase B)
- BRAF (B-Raf proto-oncogene, serine/threonine kinase)
- BUB1 (BUB1 mitotic checkpoint serine/threonine kinase)
- IDH1 (isocitrate dehydrogenase (NADP(+)) 1)
- IDH2 (isocitrate dehydrogenase (NADP(+)) 2)
- MGMT (O-6-methylguanine-DNA methyltransferase)
- OLIG2 (oligodendrocyte transcription factor 2)
- POLE (DNA polymerase epsilon, catalytic subunit)
- PTEN (phosphatase and tensin homolog)
- SETD2 (SET domain containing 2, histone lysine methyltransferase)
- SOD1 (superoxide dismutase 1)
- TP53 (tumor protein p53)
